Organism: Homo sapiens
Source: miEAA, GO Annotations indirect mature

microRNAs (2):
hsa-let-7a-5p, hsa-miR-335-5p

microRNA set: negative regulation of cytotoxic T cell differentiation (GO:0045584)
